SNU-398
Homo sapiens, Harmonizome dataset Sanger Dependency Map Cancer Cell Line Proteomics

cell line derived from Hepatocellular Carcinoma Tumour (Cell Model Passports, SIDM01181)

Link: https://cellmodelpassports.sanger.ac.uk/passports/SIDM01181
Set type: cell line
Association: gene-cell line associations by differential expression of genes across cell lines
Measurement: protein expression by mass spectrometry

Higher abundance (99):
IPO4 SEC23IP PRMT5 ALDH1A1 APEX1 DYNC1LI1 RGS3 CD36 DTX4 ANXA1 GLRX3 RPAP1 RRP36 PSPH GOT1 SORL1 WDR77 ITPA RAB28P1 PNRC1 HAX1 EEF1D CIAPIN1 SH3GL1 COL11A1
STRN3 NUDT14 APRT ATP6V1C1 ROCK1 ZC3HC1 RBX1 HSPA4 TUFM OXR1 MRPS6 TIMCC MEAF6 DRG1 CDK5 SNCA CFL2 OXA1L PUF60 PCM1 LOC102724603 TRMT5 SRP19 MTO1 DDT
ASNS PPP2R1B ACOT2 EIF5B PEPD DPH5 PTRHD1 TIAL1 DOHH XPNPEP1 PAPSS1 DCPS DCTN6 MVD NEU1 CCDC59 STK11IP TES LRRC20 LAMA5 ALYREF TATDN1 HDDC2 TPD52L1 TRUB1
HEATR3 RBM19 CYB5B PHACTR4 COX11 ISYNA1 SPR FUS TMX2 NUDC MYO7A GRPEL2 ARL3 SF3B5 BLVRB SNX6 ABI2 BCCIP COX20 COPG2 DLX6 ERP29 ASPSCR1 HMOX1

Lower abundance (99):
STAT2 ARPC1A KIF20A TAX1BP1 AP2A1 LACTB MICALL1 GLYR1 PAXBP1 COMMD5 GNA13 PTPRA POLR3A EXOC2 GOSR1 CTNNA2 TMEM259 RHOT1 GCC2 LMF2 TMSB4Y RP2 TYW1 ZFTRAF1 RCHY1
COASY NKIRAS1 PWWP2A ANAPC5 GSTP1 IFT25 GPR82 STEAP3 NUB1 FNDC3B EPN2 NHLRC3 CD9 PAGR1 NPTN TIPIN PRPS2 NAPA CCDC81 TRMT61B NUP88 SCOC TRIM3 CACTIN TCEAL4
ABAT PBRM1 MED6 RNPC3 ANKH COX7A2 MYO1E LDAH ELP2 MORF4L2 MGAT5 OXCT1 TMEM192 MALSU1 C17orf75 FMR1 SLC39A11 APOB SAP30 CEP41 ACTR5 ATP2B4 CRLF2 CNNM4 CENPP
CD47 CRYBG3 SCNM1 PFKFB3 VCPIP1 PUM2 TTI2 NDRG1 CD276 FAM184B CKAP2L MTG1 PRKAA2 NOP53 RALGAPB GPALPP1 GSKIP PRKAR1B NUDCD3 MRRF SORBS1 TRBV7-6 CNTN5 TTC17
